# CLOTRIMAZOLE

Organism: Homo sapiens
Source: Harmonizome dataset DGIdb Drug Targets 2026
Set type: drug
Association: protein-drug associations by data aggregation and curation
Measurement: association by data aggregation

A member of the class of imidazoles that is 1H-imidazole in which the hydrogen attached to a nitrogen is replaced by a monochlorotrityl group. (Chemical Entities of Biological Interest Ontology, CHEBI_3764)

Genes (36):
- CYTH2 (cytohesin 2)
- CFL1 (cofilin 1)
- NR1I3 (nuclear receptor subfamily 1 group I member 3)
- TRPM4 (transient receptor potential cation channel subfamily M member 4)
- TRPM8 (transient receptor potential cation channel subfamily M member 8)
- TRPM2 (transient receptor potential cation channel subfamily M member 2)
- KCNN4 (potassium calcium-activated channel subfamily N member 4)
- JUN (Jun proto-oncogene, AP-1 transcription factor subunit)
- AVPR2 (arginine vasopressin receptor 2)
- CXCR2 (C-X-C motif chemokine receptor 2)
- KCNMA1 (potassium calcium-activated channel subfamily M alpha 1)
- CDK1 (cyclin dependent kinase 1)
- RAPGEF4 (Rap guanine nucleotide exchange factor 4)
- NR1I2 (nuclear receptor subfamily 1 group I member 2)
- THPO (thrombopoietin)
- NPSR1 (neuropeptide S receptor 1)
- TSHR (thyroid stimulating hormone receptor)
- PPARD (peroxisome proliferator activated receptor delta)
- HIF1A (hypoxia inducible factor 1 subunit alpha)
- HSP90AA1 (heat shock protein 90 alpha family class A member 1)
- ADRB2 (adrenoceptor beta 2)
- CBX1 (chromobox 1)
- MAPK1 (mitogen-activated protein kinase 1)
- GLP1R (glucagon like peptide 1 receptor)
- CYP2C9 (cytochrome P450 family 2 subfamily C member 9)
- TP53 (tumor protein p53)
- CYP2C19 (cytochrome P450 family 2 subfamily C member 19)
- ATXN2 (ataxin 2)
- BAZ2B (bromodomain adjacent to zinc finger domain 2B)
- KCNH2 (potassium voltage-gated channel subfamily H member 2)
- CYP3A4 (cytochrome P450 family 3 subfamily A member 4)
- KDM4A (lysine demethylase 4A)
- GMNN (geminin DNA replication inhibitor)
- CYP1A2 (cytochrome P450 family 1 subfamily A member 2)
- CYP2D6 (cytochrome P450 family 2 subfamily D member 6 (gene/pseudogene))
- AR (androgen receptor)

Link: https://dgidb.org/results?searchType=drug&searchTerms=CLOTRIMAZOLE
